Organism: Homo sapiens
Source: Gene Ontology annotations
Aspect: molecular function
Evidence codes: IDA direct assay

Genes annotated directly (1):
- ABCC3 (ATP binding cassette subfamily C member 3): enables, IDA (has input 17beta-estradiol 3-O-(beta-D-glucuronide)(1-); part of xenobiotic transport) PMID:18698235

GO term: glucuronoside transmembrane transporter activity
Enables the transfer of a glucuronosides from one side of a membrane to the other. Glucuronosides are any compound formed by combination of glycosidic linkage of a hydroxy compound (e.g. an alcohol or a saccharide) with the anomeric carbon atom of glucuronate.
Identifier: GO:0015164
Synonyms: glucuronide transporter activity
Parent terms: is a carbohydrate derivative transmembrane transporter activity
